Organism: Danio rerio
Source: Alliance of Genome Resources disease annotations
Evidence codes: IEA electronic annotation; TAS traceable author statement

Associated genes (6):
- amt (aminomethyltransferase): implicated via orthology, IEA based on AMT (Hsa)
- gcsha: implicated via orthology, IEA based on GCV3 (Sce)
- gcshb: implicated via orthology, IEA based on GCV3 (Sce)
- gldc: implicated via orthology, IEA based on GLDC (Hsa), Gldc (Dme), Gldc (Mmu) | implicated, TAS (udm301) PMID:30385710
- lipt2 (lipoyl(octanoyl) transferase 2): implicated via orthology, IEA based on LIP2 (Sce)
- slc6a9 (solute carrier family 6 member 9): implicated via orthology, IEA based on SLC6A9 (Hsa), Slc6a9 (Mmu)

Further genes annotated to more specific terms (1):
bola3

Disease: glycine encephalopathy
An amino acid metabolic disorder that involves abnormally high levels of the amino acid glycine in bodily fluids and tissues.
Identifier: DOID:9268
Synonyms: GCE; glycine encephalopathies; NKH; non ketotic hyperglycinemia; nonketotic hyperglycinemia; non-ketotic hyperglycinemias
Parent terms: is a autosomal recessive disease; is a Metabolic Brain Diseases, Inborn; is a amino acid metabolic disorder
Child terms with annotated genes: glycine encephalopathy 2 (1); glycine encephalopathy 1 (1); multiple mitochondrial dysfunctions syndrome 2 (1)
